Gene set: c32
Species: Homo sapiens
Database: Enrichr library Jensen TISSUES
Set type: genes or proteins expressed in a tissue or cell type
Resource: http://tissues.jensenlab.org/

Genes (9):
CD36, HABP2, MIS18A, PLAC8, SRSF4, SUPT20H, TOX2, TXNL4B, U2AF2
